IGDCC3
Homo sapiens, miEAA, NPInter mature

microRNAs (33):
hsa-miR-106b-3p, hsa-miR-1228-3p, hsa-miR-1299, hsa-miR-2110, hsa-miR-302a-3p, hsa-miR-302b-3p, hsa-miR-302c-3p, hsa-miR-302d-3p, hsa-miR-302e, hsa-miR-3140-3p, hsa-miR-3190-5p, hsa-miR-3199, hsa-miR-3202, hsa-miR-361-3p, hsa-miR-372-3p, hsa-miR-373-3p, hsa-miR-379-3p, hsa-miR-4271, hsa-miR-4302, hsa-miR-4458, hsa-miR-4500, hsa-miR-516b-3p, hsa-miR-518c-3p, hsa-miR-520a-3p, hsa-miR-520b-3p,
hsa-miR-520c-3p, hsa-miR-520d-3p, hsa-miR-520e-3p, hsa-miR-520f-3p, hsa-miR-619-3p, hsa-miR-760, hsa-miR-875-3p, hsa-miR-98-5p
